olfactory nerve formation (GO:0021628)
Danio rerio, FishEnrichr library GO Biological Process GeneRIF Predicted zscore

Set type: genes predicted for the term from their co-expression with genes already linked to it

Genes (38):
abrab appb asic1a atp6v0cb atp6v1b2b avpr1ab ccdc136b celf2 chd5 clcn2b clstn1 cplx2a draxina egfra fgf1a fgfrl1b gja1b glra1 hsp70.3 hsp90aa1.2 kif1b ldb2a lef1 lurap1 maptb
mef2cb msi2b mul2 ndrg4 nsfa pcdh15a pth2 scube1 sim1a slit1a snap25a tcf7l2 tgfb1a
